# PMC7234984 F1

Organism: Homo sapiens
Source: Enrichr library PFOCR Pathways 2023
Set type: genes read from a pathway figure of a published paper
Resource: https://pfocr.wikipathways.org/

Genes (9):
- PLCL1 (phospholipase C like 1 (inactive))
- ITPR3 (inositol 1,4,5-trisphosphate receptor type 3)
- PPP1R3A (protein phosphatase 1 regulatory subunit 3A)
- CACNA1D (calcium voltage-gated channel subunit alpha1 D)
- PPP2R3A (protein phosphatase 2 regulatory subunit B''alpha)
- PPL (periplakin)
- CDK5 (cyclin dependent kinase 5)
- CREB3L3 (cAMP responsive element binding protein 3 like 3)
- CSNK1G2 (casein kinase 1 gamma 2)

Study: PMC7234984
